Organism: Canis lupus familiaris
Source: Gene Ontology annotations
Aspect: biological process
Evidence codes: IEA electronic annotation

Genes annotated directly (1):
- ZMYND10 (zinc finger MYND-type containing 10): involved in, IEA

GO term: positive regulation of motile cilium assembly
Any process that activates or increases the frequency, rate or extent of motile cilium assembly.
Identifier: GO:1905505
Parent terms: is a positive regulation of cilium assembly; is a regulation of motile cilium assembly
Regulates: positively regulates motile cilium assembly
